# increased t-helper 17 cell number

Organism: Mus musculus (genes given as human orthologs)
Source: Harmonizome dataset MPO Gene-Phenotype Associations
Set type: phenotype
Association: gene-phenotype associations from phenotyping studies of knockout mice
Measurement: association by various assays depending on phenotype

increased number of CD4-positive, alpha-beta T cells with the phenotype RORgamma-t-positive that produces IL-17 (Mammalian Phenotype Ontology, MP_0010219)

Genes (10):
- ADCYAP1 (adenylate cyclase activating polypeptide 1)
- IL2 (interleukin 2)
- ZC3H12D (zinc finger CCCH-type containing 12D)
- IER3 (immediate early response 3)
- UNC93B1 (unc-93B1 regulator of TLR signaling)
- ACKR4 (atypical chemokine receptor 4)
- ENTPD7 (ectonucleoside triphosphate diphosphohydrolase 7)
- VTCN1 (V-set domain containing T cell activation inhibitor 1)
- NFIL3 (nuclear factor, interleukin 3 regulated)
- IL17RA (interleukin 17 receptor A)

Link: http://www.informatics.jax.org/searches/Phat.cgi?id=MP:0010219
